Sheehan syndrome
Homo sapiens, Enrichr library Rare Diseases GeneRIF ARCHS4 Predictions

Set type: genes associated with a disease
Resource: https://www.ncbi.nlm.nih.gov/gene/about-generif

Genes (200):
ABL1, ACACB, ACO1, ACSM5, ADAMTS7, ADCY6, ADGRA2, ADGRL2, ADH1A, ADH1B, ADH4, AFM, AGXT, ALDH2, ALDH4A1, ANG, ANGPTL2, ANGPTL3, AOC3, APOA5, AQP7, ARHGAP35, ARHGEF17, ARHGEF40, ATN1,
BCAR1, BOK, C14orf180, C1R, C1S, C3P1, C4A, C4B, C4BPA, C6, C8A, C8B, CD151, CDC42BPB, CFHR2, CHRDL1, CIDEA, CIDEC, CLMP, CNOT12, COL16A1, COL18A1, COL4A2, COL5A1, CPB2,
CTIF, CTNND1, CYP2C8, CYP2E1, CYP4A11, CYP8B1, DAB2IP, DAG1, DCHS1, DDR2, DOCK1, DOCK6, DPYS, ECM2, EFEMP2, EHD2, EPAS1, EPHX1, F7, F9, FBLN2, FERMT2, FGFR1, FKBP10, FMO3,
FSTL1, FTCD, FZD4, FZD7, GLYAT, GLYATL1, GPAM, GPC1, GPD1, GYG2, GYS2, H6PD, HAO1, HDLBP, HP, HPR, HPX, HSD17B6, HSPG2, IRS1, ITGA7, ITGB5, ITIH1, ITIH4, KANK2,
KIRREL1, KNG1, LAMA4, LAMB1, LAMB2, LAMC1, LGR4, LIMS2, LIPE, LRP1, LRP5, LRP6, LTBP3, LZTS2, MAOB, MAP4, MAT1A, MBL2, MCAM, MEGF8, MFGE8, MLXIPL, MRC2, MTARC2, MXRA8,
MYH10, MYL9, MYO1C, NAV2, NDST1, NEO1, NFATC4, NFE2L1, NID1, NPR1, OBSL1, ORM1, ORM2, PAH, PALM2AKAP2, PALMD, PARVA, PC, PCOLCE2, PDGFRB, PGRMC2, PHLDB1, PLG, PLIN1, PLIN4,
PLXNB1, PNPLA2, PON1, PTK7, PTPN21, PTPRF, PTPRM, PTPRS, PXDN, RARRES2, RBPMS, RETSAT, RP4-608O15.3, SASH1, SEC16B, SELENON, SEMA3G, SEPTIN10, SERPINC1, SERPINF1, SERPING1, SERPINH1, SFRP1, SH3PXD2A, SH3PXD2B,
SIK2, SLC12A4, SLC22A1, SLC22A7, SLC2A2, SLC38A3, SLIT3, SMO, SNX33, SORBS1, SPARC, SPTBN1, TEAD1, TEAD2, TJP1, TNS1, TNS2, TRARG1, TSKU, TSPAN9, UROC1, WWC2, ZC3H7B, ZCCHC24, ZNF219
